Pseudomonas fragi: curated Gene Ontology annotations
Source: UniProt-GOA
Evidence codes: EXP inferred from experiment; IPI physical interaction

protein binding (molecular function, GO:0005515)
- fadA (3-ketoacyl-CoA thiolase): enables, IPI with UniProtKB:P28793 PMID:15229654; enables, IPI with UniProtKB:P28793 PMID:16472743
- fadB (Fatty acid oxidation complex subunit alpha): enables, IPI with UniProtKB:P28790 PMID:15229654; enables, IPI with UniProtKB:P28790 PMID:16472743

triacylglycerol lipase activity (molecular function, GO:0004806)
- lips (Triacylglycerol lipase): enables, EXP PMID:6052627; enables, EXP PMID:12084074
